microRNA set: negative regulation of lipid biosynthetic process (GO:0051055)
Species: Mus musculus
Database: miEAA, GO Annotations indirect mature

microRNAs (26):
- mmu-miR-467h
- mmu-miR-466n-5p
- mmu-miR-374c-5p
- mmu-miR-467e-5p
- mmu-miR-466h-5p
- mmu-miR-466m-5p
- mmu-miR-410-3p
- mmu-miR-344d-3p
- mmu-miR-369-3p
- mmu-miR-19b-3p
- mmu-miR-30e-5p
- mmu-miR-466k
- mmu-miR-466d-5p
- mmu-miR-758-3p
- mmu-miR-9-5p
- mmu-miR-344e-3p
- mmu-miR-301b-3p
- mmu-miR-669m-5p
- mmu-miR-466j
- mmu-miR-677-5p
- mmu-miR-466l-5p
- mmu-miR-466f-5p
- mmu-miR-511-3p
- mmu-miR-374b-5p
- mmu-miR-466i-5p
- mmu-miR-466f
